Gene class: Centrosome (subcellular location)
Species: Homo sapiens
Database: Human Protein Atlas

Genes (512):
GLP1R, ZNF616, ADCK2, KIF6, BICC1, PGBD4, RMDN1, CEP170B, SP6, HAUS2, NOAZFP, LMNTD1, SRGAP3, RUNDC3B, C2CD3, ARL3, NUP107, DYNC2I1, DHRS1, CIP2A, GOLGA6D, RTTN, IVL, IFT81, RFPL4A,
BLTP1, SEMA4D, PCNT, EID2, DYNC2I2, PLEKHG7, SAXO2, IFT70B, HAUS7, MTMR9, FGF23, DAPK1, TMEM170B, CEP170, PIBF1, DLG4, BRMS1, CABCOCO1, CDKL2, GINS4, SLC35A4, ADPGK, PCDHB15, CRMP1, TDRKH,
CKAP5, KLHL4, ZNF322, ERC1, WDR19, PAOX, SERPINB6, MAL, ODAD4, CCDC88B, KIF2A, PLEKHS1, ZNF780B, CHMP1A, KCNH5, PELI2, BHLHE22, RAPSN, PURG, CEP152, OR4M2-OT1, GRB2, LMF2, LGI2, CEP97,
RLBP1, CLIC4, DHX35, LEPROT, PAFAH1B1, CNTRL, POLR3H, CDKN1B, FLT4, CAPRIN1, PLVAP, IQSEC1, KIFC1, DUSP21, SNAP29, GRAP, ENSG00000273217, TCHP, KIAA0753, CEP164, ADNP, MAPKAPK2, MAP9, APOBR, WASHC5,
ELP6, OR4N4, ATG5, CHODL, RNF39, ARHGAP29, CCDC74A, MAPRE1, KIF2C, ENSG00000288637, HAUS1, AKNA, TTC39A, RRAGD, CETN2, CNTLN, ALDH8A1, EYA3, CHPF, TUBGCP4, CCDC74B, BAG2, CDK5RAP2, TBX15, HIPK1,
NAA11, INVS, RGL4, TECPR2, QRSL1, APEX1, DVL3, RAB3IP, ARHGAP40, CSPP1, HORMAD2, DZIP1, GYG2, RAB34, MTMR11, LGR5, ERCC6L, CEP128, ZSCAN10, GLT8D1, DPF2, CD163L1, FAM186B, SMAD4, DYNC1LI1,
SSRP1, GNAI3, CBY1, HK2, MKKS, PLEKHH1, CEP72, SENP7, CEP57, ZBED1, FBXO21, CLHC1, SRGAP1, CAMK2N2, ZFAND1, SKP1, CEP112, ERVV-1, ST7L, USF3, ZFP90, MAPK8IP3, BCAR3, ENGASE, TMEM132C,
MYO18B, CFAP418, ABCA13, HSPBP1, ACADS, ISM2, PLCB4, ENSG00000285837, TCEA2, CDC45, CETN3, FNTB, CEP290, BBIP1, DYNC1I2, DNAH14, NEFH, DNAH12, NAE1, CCNF, ZNF677, ZNF766, HNMT, TAPT1, GNAI1,
FANCE, TACR1, DDX60, PRR32, UBL3, SERINC5, TMEM63C, BAG5, FBXO9, GOLGA6B, NPTX2, CPAP, RAB23, EMC6, AAAS, VCPIP1, AVEN, TGIF2, SATB2, LZTR1, MFAP1, ZBTB24, FAM161A, FHDC1, FCMR,
PXN, CRACDL, CFAP298, ODF2, CROCC, AKAP9, STEEP1, HMMR, SNCG, FKBP11, KLHL35, CLMB, CFAP70, TTC6, EEF1AKMT3, INPP4B, UBR4, PCDH9, NHERF1, SSX2IP, INTS6L, C1QTNF2, NLRC5, CDK2, GTSE1,
DEMA1, ENSG00000272772, TRPV3, GLI2, SLC1A4, FBF1, LAS1L, PSMD5, CEP192, ATF3, SDCCAG8, FCHO2, CEP350, CUEDC1, BIRC7, UBE2Q1, DYRK1A, KMT5B, SLC18A2, LRRC7, ANP32A, PKN2, TRIM34, OBSL1, ANKRD45,
NEUROD4, LRRC45, NEDD1, HOXB4, DCTN4, GNB5, KIF19, CCDC92, BUD31, CEP89, RAB3A, PDE4C, SRGAP2, CALML6, MAGEB16, TNFAIP3, TRIM38, TXLNA, ZNF274, ZNF280D, CCDC32, MTHFR, CFAP300, IL1RN, GVQW3,
RSPH1, PIAS4, SLC8A3, TRAF5, MT-ND4L, NEK2, NIT2, E2F1, PRPF6, ACTRT3, GOLGA6A, KXD1, FEZF2, ANP32E, RFPL4AL1, KCTD16, CLRN1, C3orf49, ZNF747, CEP19, DYNC1LI2, NMRK1, ILRUN, PLAG1, VASH1,
OR4N4C, FGF11, STIL, CPE, UBXN2A, DIS3L, CEP63, SORBS1, TUBGCP2, NIN, ZNF12, MAMLD1, SMAD7, FAM117B, THAP6, ENSG00000272980, LINC02203, KLHL21, MAP7D3, THBS2, PSMB5, ALPK1, CEP85, CIB2, ACTR8,
MZT2A, IFT70A, UGP2, PRR23E, HEMK2, TP73, TMEM86B, B9D2, PRKAR2B, PPP4R3B, DCTN2, SFR1, CDIP1, NUDT5, MLF1, RUVBL2, PNMA5, SRGAP2B, TBC1D31, S100Z, TRIM6-TRIM34, TWSG1, NFE2L2, VPS37A, MDH1,
TEK, CRIP1, STK11, RABL6, ANP32D, GATD3, SIRPB1, PDCL2, HDAC6, LTB, GPSM2, GOLGA6C, FNDC3A, SHTN1, PLK4, ERVV-2, LONRF1, CAPS2, POFUT1, PINLYP, RILPL1, LUZP1, OAS2, CAPRIN2, N4BP3,
NR6A1, STK26, ZNF620, TBC1D8, PCLAF, PLXNA1, DENND1C, PELI1, WAC, TSSK1B, CAPN7, ZNF780A, SKA3, CCDC51, KATNAL1, ENKD1, AK6, EP300, UQCC6, CEP43, TYSND1, AURKA, EMSY, USP38, PDCD6IP,
TRIM46, CNTROB, BEAN1, SPIN4, CCDC88A, NUBP1, KIF20B, AUH, AMN1, TOP6BL, RAB26, WDR90, AUNIP, CREB3, EPS8L2, RABL2B, CHST15, CEP250, DNAL4, ID2, LRRCC1, CKAP2, TSEN2, CLEC11A, ITPRIPL2,
TEX9, CEP70, DNAL1, SLAIN2, DYNC1H1, C9orf40, GPAA1, SPPL2B, DNAJC28, RAPGEF6, CCDC39, JADE1, MZT2B, EXTL1, EXOC6, ANP32B, GAPDHS, DCAF13, STK32A, DCC, PSMA1, MPHOSPH9, RHEBL1, BCAS2, NDC80,
TRIM2, GRAPL, TTI2, CEP20, UBA3, ZNF121, MME, EDRF1, LGR4, TEX12, SMIM18, ARHGEF38, CNOT10, ITGB6, SRRM5, FAM241B, SPICE1, CREB1, ARL2BP, LEO1, SYNJ1, DDX59, ZNF296, ANKRD31, ALMS1,
LOC102723532, AHI1, HSPA4L, PLEKHG6, PIK3C2G, ZNF365, DRD4, UNC5CL, RABL2A, TUBGCP5, SRGAP2C, CTNNBL1
